# GOBP_TRICARBOXYLIC_ACID_CYCLE

Organism: Homo sapiens
Source: MSigDB 2026.2.Hs, GO biological process

tricarboxylic acid cycle

Members (31):
SUCLG2, SUCLA2, SDHC, MDH1B, SDHAF2, KGD4, SUCLG1, IDH3G, ACO2, NIT2, SDHB, NNT, L2HGDH, MDH1, FH, IDH3B, SDHA, CSKMT, IDH2, IDH1, PDHB, DLD, DLST, SDHAF4, IDH3A,
CS, SDHD, DLAT, MDH2, OGDHL, OGDH

Exact source: GO:0006099
